Organism: Homo sapiens
Source: Harmonizome dataset MotifMap Predicted Transcription Factor Targets
Set type: transcription factor
Association: target gene-transcription factor associations predicted using known transcription factor binding site motifs
Measurement: association by computational motif search

Genes (17):
- ADK (adenosine kinase)
- BHLHE40 (basic helix-loop-helix family member e40)
- CASP7 (caspase 7)
- CLIP1 (CAP-Gly domain containing linker protein 1)
- CRYZ (crystallin zeta)
- FBXO24 (F-box protein 24)
- FKBP4 (FKBP prolyl isomerase 4)
- GAPDH (glyceraldehyde-3-phosphate dehydrogenase)
- GPR3 (G protein-coupled receptor 3)
- GRIK2 (glutamate ionotropic receptor kainate type subunit 2)
- IL10 (interleukin 10)
- LGALS2 (galectin 2)
- MAP2K7 (mitogen-activated protein kinase kinase 7)
- MAPRE3 (microtubule associated protein RP/EB family member 3)
- SLC2A8 (solute carrier family 2 member 8)
- UBE2R2 (ubiquitin conjugating enzyme E2 R2)
- UNC5D (unc-5 netrin receptor D)

Gene set: ER
